Organism: Homo sapiens
Source: Harmonizome dataset GO Biological Process Annotations 2025
Set type: biological process
Association: gene-biological process associations from curated gene annotations
Measurement: association by literature curation

Genes (21):
LARP6, VIM, EMILIN1, AMELX, CIITA, F2R, PRDX5, TTF2, TGFB3, SERPINF2, TGFB1, RGCC, BMP4, WNT4, RUNX1, IL6, IL6R, CREB3L1, SCX, HDAC2, SUCO

Gene list: regulation of collagen biosynthetic process
Any process that modulates the frequency, rate or extent of the chemical reactions and pathways resulting in the formation of collagen, any of a group of fibrous proteins of very high tensile strength that form the main component of connective tissue in animals. (Gene Ontology, GO_0032965)
Link: http://amigo.geneontology.org/amigo/term/GO:0032965
